Organism: Rattus norvegicus
Source: Gene Ontology annotations
Aspect: cellular component
Evidence codes: IBA biological aspect of ancestor; ISO sequence orthology; ISS sequence or structural similarity

Genes annotated directly (3):
- Gtf2h2 (general transcription factor IIH subunit 2): part of, ISS; IBA; ISO
- Gtf2h3 (general transcription factor IIH subunit 3): part of, ISS; ISO
- Gtf2h4 (general transcription factor 2H subunit 4): part of, ISO

GO term: core TFIIH complex portion of holo TFIIH complex
The core TFIIH complex when it is part of the general transcription factor TFIIH.
Identifier: GO:0000438
Synonyms: SSL2-core TFIIH complex portion of holo TFIIH complex
Parent terms: is a transcription factor TFIIH core complex; part of transcription factor TFIIH holo complex
